# calcitonin receptor binding

Organism: Homo sapiens
Source: Gene Ontology annotations
Aspect: molecular function
Evidence codes: IBA biological aspect of ancestor; IPI physical interaction

Binding to a calcitonin receptor.

Genes annotated directly (2):
- CALCA (calcitonin related polypeptide alpha): enables, IPI with CALCR PMID:8078488; IPI with UniProtKB:P79222-1 PMID:8940110; IPI with UniProtKB:P79222-2 PMID:8940110; IBA
- CALCB (calcitonin related polypeptide beta): enables, IBA

Identifier: GO:0031716
Parent terms: is a G protein-coupled receptor binding
